Organism: Caenorhabditis elegans
Source: WormEnrichr library Phenotype AutoRIF Predicted zscore
Set type: genes predicted for the term from their co-expression with genes already linked to it

Genes (200):
afd-1 ags-3 ain-2 alg-2 alr-1 arf-1 arr-1 arrd-4 asd-1 atf-6 B0228.6 B0250.12 bath-9 baz-2 bed-1 bed-2 bet-2 C04A11.2 C05D9.7 C05E11.3 C06A6.2 C09E7.4 C16H3.3 C52B9.8 cam-1
cbp-1 cdc-14 cdc-25.2 ced-11 ceh-20 ceh-27 ceh-58 ceh-6 cfz-2 chd-3 chd-7 chdp-1 citk-1 cls-3 cnt-2 coh-1 csk-1 cst-1 daf-1 daf-19 dct-1 ddr-2 dhhc-1 dip-2 dlg-1
dpff-1 dpy-21 dpy-22 dpy-27 dsh-1 dyf-7 ebax-1 EEED8.15 efn-4 egl-26 egl-27 egl-46 elks-1 epc-1 epn-1 exc-4 eya-1 F12F6.1 F13C5.2 F14B4.1 F20C5.6 F31A3.5 F33E2.5 F46H5.4 F47G4.4
F48F7.6 F52D10.2 F52G3.1 F53B3.5 F54D5.5 F58H1.5 fbxc-51 flcn-1 fmil-1 gei-4 gldi-4 gogo-1 grdn-1 grk-1 hbl-1 hil-3 his-72 hlh-2 hmg-1.2 hmp-1 hmr-1 hpk-1 hrpa-1 ifa-3 igcm-3
ing-3 inx-3 jmjd-2 K01A2.3 K04B12.2 K09F5.6 K10C3.4 kal-1 ksr-1 ldb-1 let-418 let-526 lgl-1 lin-66 lron-11 lsy-12 lsy-2 M03D4.4 mab-20 mbk-2 mec-8 mel-11 mig-14 mig-2 mig-38
miz-1 mls-2 mtm-3 ncam-1 ncx-3 nlr-1 nono-1 nra-3 nsy-1 panl-3 pbrm-1 peli-1 pha-4 pkn-1 plx-2 pqe-1 pqn-21 pqn-41 pqn-65 ptp-3 R02D5.1 R04E5.8 R09F10.3 rabr-1 rbr-2
ric-8 sam-10 sax-3 scd-1 scpl-3 sdn-1 set-16 set-19 set-20 skr-21 smk-1 snx-27 sop-2 sor-1 spat-3 spc-1 src-1 sto-1 sup-26 sup-37 sur-2 swsn-1 swsn-4 swsn-7 syd-2
syd-9 syg-2 sys-1 T09B4.5 T23F11.4 T26C12.3 tam-1 tbx-2 ten-1 tol-1 tres-1 unc-84 vab-1 vab-3 W03G11.4 W04A8.4 wnk-1 wts-1 Y49A10A.2 Y71A12B.18 zag-1 zfp-1 zig-10 ZK484.3 ZK512.1

Gene set: cell secretion variant
